Organism: Homo sapiens
Source: ChEA3, GTEx co-expression library
Content: the 300 genes whose expression follows the factor's most closely across GTEx samples

Co-expressed genes (300):
HOXB8, DBH, SLC18A1, GLRA1, CHRNA3, PNMT, TH, VWA5B2, RET, TLX2, GRIK1, EPHA8, LINC00682, PHOX2B, KCNH5, PHOX2A, TAFA3, NEFM, SLC6A2, POU4F2, KCNG4, TPBGL, HAPLN4, CNTNAP2, MRGPRE,
ELAVL4, CBLN2, CHGA, LINC01795, INA, FEV, VAMP1, GRM7, EPB41L3, CPNE9, CCDC184, NPBWR2, SLC17A6, TAFA1, MDGA2, LINC02192, KCNS2, CLEC2L, FAM163B, PNMA8B, CADPS, LINC00210, ATP6V1A, CNTNAP5, C11orf87,
MIR1224, ADGRA1, GABBR2, SERPINI1, LRRC55, CALHM1, SULT4A1, ACOT7, SYP, FNDC10, SYT13, RTN3, NLK, DPP10, PRKAR1B, CYB561, KCNC2, RGS4, EPB41L1, HCRTR2, HECW1, KCNC4, RIMS3, VSTM5, SLC24A2,
KIFAP3, KCNS1, NSF, RAB6B, SLC6A17, MAP2K4, DNAJC6, NAPB, AGBL4, SCN1A, BHLHA9, NXPH2, B3GAT2, STMN4, ATCAY, MAP1A, LIMK1, YWHAG, LINC01122, NGB, AP2M1, MLLT11, EIF4E1B, MAP7D2, VSNL1,
MFSD6, HACD3, LINC00507, NAPG, ATP6V1B2, LGI3, RPH3A, CTXN2, SKOR2, LRFN5, RTN4, ATL1, CACNA1G, TAGLN3, INPP5F, RTL1, MIR124-2HG, RAB3A, KIF3C, AMPH, ATP1A3, ATP6V0A1, PNMA8A, TMEM200C, VSTM2A-OT1,
SLC6A5, FAIM2, RNF187, OLFM3, DNER, PABPC1L2B, KIF21A, LINC01007, NMS, OR2L13, PNMA3, KCNV1, MOAP1, PEX5L, BRINP2, CABP1, PABPC1L2A, LMX1B, PHF24, FAM234B, ATRNL1, RIMKLA, WDR7, CAMTA1, COL26A1,
SEZ6L, OXR1, ZNF365, RUFY3, PTPRT, RTP1, DYNC1I1, INSM2, NRCAM, PHYHIPL, MCHR1, MCHR2, APLP1, UCHL1, GNG3, LRFN2, VWC2L, CHRNA7, TUBB2A, ROBO2, SNCB, LINC01234, TMEM196, MTA3, NAP1L3,
GPRASP3, DRD5, MAPK10, DLG2, ATP6V1E1, SYNGR3, MBP, GPR45, NPM2, LINC01930, MPPED1, TAFA2, ZIM2-AS1, CAMK2N2, GABRG2, RASGRF1, FREM3, SYT1, FAM81A, TMEM151A, PPP2R2C, WBP2, CHRNB2, MYO5A, STMN1,
TMIE, CDH8, OLFM1, SYNJ1, KIF1A, TBR1, SYN3, SCAMP5, RELL2, SYN1, KIF3A, NALF1, HMGCLL1, DTNB, SV2A, GRIN3A, HTR3B, GPR26, SERINC1, AAK1, VSTM2A, MCF2, NAP1L2, KCNIP4, YWHAH,
R3HDM1, VSTM2L, TUBB3, LINC02389, GABRA3, C1orf216, NAP1L5, NPPC, LINGO1, ATP6V1C1, WSB2, SNAP91, GRM8, NRSN2, KLC1, CREG2, ATP2B3, ATP13A2, SEZ6L2, ASTN1, PTPRD-DT, NRG3, DHCR24, CEP15, GFAP,
GNPTG, STOML1, NELL2, CAMK2N1, HS3ST4, SLC4A10, ATXN7L3, SYT3, DLGAP1, MAPRE2, KIF5A, FSD1, DLGAP1-AS4, ELAVL2, CTXN3, GDAP1, GLRB, LINC01721, WDR47, UNC5A, TPPP, VAMP2, C2CD4C, SARAF, LINC01361,
AJAP1, NTRK1, CCK, SMIM10L2B, ENC1, TESPA1, PRPF19, FBLL1, KIAA1549L, PITHD1, SV2B, SOHLH1, TCEAL7, FRMPD4, CACNG7, RAB3C, MAP1B, HCN1, MTMR7, PODXL2, RNFT2, MTCL3, SMIM10L2A, RHBDL3, RFX6

Transcription factor: DRGX (dorsal root ganglia homeobox)
